Organism: Drosophila melanogaster
Source: FlyEnrichr library GO Biological Process GeneRIF
Set type: genes linked to the term through PubMed papers that mention both

Genes (14):
- Abl (Abl tyrosine kinase)
- aop (anterior open)
- ave (aveugle)
- cnk (connector enhancer of ksr)
- foxo (forkhead box, sub-group O)
- Gfrl (Glial cell line-derived neurotrophic family receptor-like)
- Lar (Leukocyte-antigen-related-like)
- mav (maverick)
- N (Notch)
- pnt (pointed)
- PPO1 (Prophenoloxidase 1)
- Ptp69D (Protein tyrosine phosphatase 69D)
- Ret (Ret oncogene)
- tor (torso)

Gene list: tyrosine metabolic process (GO:0006570)
